# Li-Fraumeni syndrome

Organism: Homo sapiens
Source: Orphanet rare diseases and associated genes

A rare, inherited, cancer predisposition syndrome characterized by the early-onset of multiple primary cancers including breast cancer, soft tissue and bone sarcomas, brain tumors, adrenal cortical carcinoma (ACC), leukemias, and other cancers.

Associated genes (4):
- TP53 (tumor protein p53): disease-causing germline mutation(s), PMID:20301488
- CHEK2 (checkpoint kinase 2): candidate gene tested, (not yet assessed) PMID:11719428 PMID:21562711 PMID:20301488
- CDKN2A (cyclin dependent kinase inhibitor 2A): candidate gene tested, (not yet assessed) PMID:28592523 PMID:29263814
- MDM2 (MDM2 proto-oncogene): modifying germline mutation, PMID:23884452

Identifier: ORPHA:524
Parent terms: is a Inherited hematologic cancer-predisposing syndrome; is a Inherited nervous system cancer-predisposing syndrome; is a Rare disease with adrenal Cushing syndrome as a major feature
